# folic acid transmembrane transporter activity

Organism: Macaca mulatta
Source: Gene Ontology annotations
Aspect: molecular function
Evidence codes: IEA electronic annotation

Enables the transfer of folic acid (pteroylglutamic acid) from one side of a membrane to the other. Folic acid is widely distributed as a member of the vitamin B complex and is essential for the synthesis of purine and pyrimidines.

Genes annotated directly (2):
- SLC19A1 (solute carrier family 19 member 1): enables, IEA
- SLC46A1 (solute carrier family 46 member 1): enables, IEA

Identifier: GO:0008517
Synonyms: folate transmembrane transporter activity; folate transporter activity; vitamin B9 transporter activity; vitamin M transporter activity
Parent terms: is a dicarboxylic acid transmembrane transporter activity; is a modified amino acid transmembrane transporter activity; is a vitamin transmembrane transporter activity
Child terms with annotated genes: folate:monoatomic anion antiporter activity (1); folic acid:proton symporter activity (1)
